# minoxidil

Organism: Homo sapiens
Source: DSigDB
Evidence: PubChem bioassay activity

Targets (2):
- ABCB6 (ATP binding cassette subfamily B member 6 (LAN blood group))
- PTBP1 (polypyrimidine tract binding protein 1)
